# Mucolipidosis type II ORPHA:576

Organism: Homo sapiens
Source: Enrichr library Orphanet Augmented 2021
Set type: genes associated with a disease
Resource: http://www.orphadata.org/

Genes (101):
ACAP2, ADAM10, AKAP11, ANKRD12, APPL1, ARFGEF1, ARFGEF2, ASH1L, ATG2B, ATP11B, ATXN7, BDP1, BIRC6, BLTP1, BRD10, CCDC186, CCSER2, CEP350, CERT1, CNOT6L, DDHD1, DDX6, DENND4C, DMXL1, DPP8,
EFCAB14, ELK4, EPG5, EPS15, ERBIN, FAM13B, FHIP2A, FRYL, GCC2, GNPTAB, GPATCH2L, HEATR5B, HELZ, HERC1, INO80D, ITPR2, ITSN2, KDM5A, KMT2E, LEMD3, LNPEP, MED13, MED13L, MON2, MORC3,
MYCBP2, MYO5A, NIN, NIPBL, NPAT, OSBPL8, PHC3, PIKFYVE, PPIP5K2, PPP1R12A, RALGAPA1, RANBP2, RAPGEF6, RASA2, RELCH, ROCK1, SCAF11, SECISBP2L, SENP6, SETDB2, SETX, SMG1, SPG11, TAOK1, TASOR,
TENT2, TMF1, TRAPPC10, TRAPPC11, TRAPPC8, TRIP11, TRIP12, TRPM7, UBR1, USF3, USP25, USP34, VCPIP1, VPS13B, VPS13C, VPS13D, VPS8, WASHC4, WDR11, WDR7, XRN1, ZBTB1, ZFC3H1, ZMYM6, ZNF407,
ZNF654
